focal epilepsy
Rattus norvegicus, Rat Genome Database disease ontology annotations

An epilepsy that is characterized by seizures that are preceded by an isolated disturbance of a cerebral function and arise from an epileptic focus, a small portion of the brain that serves as the irritant driving the epileptic response.

Identifier: DOID:2234
Synonyms: abdominal epilepsy; amygdalo-hippocampal epilepsies; Amygdalo-Hippocampal Epilepsy; benign occipital epilepsies; Benign Occipital Epilepsy; Childhood Benign Focal Epilepsy
Parent terms: is a epilepsy
Child terms with annotated genes: familial focal epilepsy with variable foci (8); complex partial epilepsy (1); partial motor epilepsy (21); temporal lobe epilepsy (92); benign epilepsy with centrotemporal spikes (12); frontal lobe epilepsy (21); Focal epilepsy with speech disorder and with or without impaired intellectual development (4)
Evidence codes: IEP expression pattern; IMP mutant phenotype; ISO sequence orthology

Genes annotated directly (125):
- Acsl4 (acyl-CoA synthetase long-chain family member 4): ISO from ClinVar PMID:25741868
- Afg3l2 (AFG3 like matrix AAA peptidase subunit 2): ISO from ClinVar PMID:25741868
- Alg1 (ALG1, chitobiosyldiphosphodolichol beta-mannosyltransferase): ISO from ClinVar PMID:17576681
- Ankrd11 (ankyrin repeat domain 11): ISO from ClinVar PMID:21782149
- Arfgef1 (ARF guanine nucleotide exchange factor 1): ISO from ClinVar PMID:25741868
- Arid1a (AT-rich interaction domain 1A): ISO from ClinVar PMID:25741868
- Aspm (assembly factor for spindle microtubules): ISO from ClinVar PMID:19028728
- Atp1a3 (ATPase Na+/K+ transporting subunit alpha 3): ISO from ClinVar PMID:15260953
- Bap1 (BRCA1 associated deubiquitinase 1): ISO from ClinVar PMID:25741868
- Bdnf (brain-derived neurotrophic factor): ISO from GAD PMID:15118671
- Brsk1 (BR serine/threonine kinase 1): ISO from ClinVar PMID:25741868
- Bsn (bassoon (presynaptic cytomatrix protein)): ISO from ClinVar PMID:25741868
- Cacna1a (calcium voltage-gated channel subunit alpha1 A): ISO from ClinVar PMID:16325861
- Cacna1d (calcium voltage-gated channel subunit alpha1 D): ISO from ClinVar PMID:25741868
- Cacna1h (calcium voltage-gated channel subunit alpha1 H): ISO from ClinVar PMID:25741868
- Camk2a (calcium/calmodulin-dependent protein kinase II alpha): ISO from ClinVar PMID:25741868
- Camta1 (calmodulin binding transcription activator 1): ISO from ClinVar PMID:25741868
- Cc2d1a (coiled-coil and C2 domain containing 1A): ISO from ClinVar PMID:25741868
- Ccdc88c (coiled-coil and HOOK domain protein 88C): ISO from ClinVar PMID:18414213
- Cdkl5 (cyclin-dependent kinase-like 5): ISO from ClinVar PMID:25741868
- Chrna4 (cholinergic receptor nicotinic alpha 4 subunit): ISO from ClinVar PMID:25741868
- Clcn4 (Cl-/H+ antiporter 4): ISO from ClinVar PMID:23647072
- Cltc (clathrin heavy chain): ISO from ClinVar PMID:25741868
- Cnr1 (cannabinoid receptor 1): IMP PMID:19595742
- Cntnap2 (contactin associated protein 2): ISO from ClinVar PMID:25741868
- Col1a2 (collagen type I alpha 2 chain): ISO from ClinVar PMID:25741868
- Col4a1 (collagen type IV alpha 1 chain): ISO from ClinVar PMID:25741868
- Cps1 (carbamoyl-phosphate synthase 1): ISO from ClinVar PMID:25741868
- Cpt2 (carnitine palmitoyltransferase 2): ISO from ClinVar PMID:12673791
- Creld1 (CRELD disulfide isomerase 1): ISO from ClinVar PMID:25741868
- Csnk2b (casein kinase 2 beta): ISO from ClinVar PMID:25741868
- Ctnna1 (catenin alpha 1): ISO from ClinVar PMID:25741868
- Dcx (doublecortin): ISO from ClinVar PMID:11468322
- Depdc5 (DEP domain containing 5, GATOR1 subcomplex subunit): ISO from ClinVar PMID:23542697
- Dnm1l (dynamin 1-like): ISO from ClinVar PMID:20696759
- Eef1a2 (eukaryotic translation elongation factor 1 alpha 2): ISO from ClinVar PMID:25741868
- Eif2ak2 (eukaryotic translation initiation factor 2-alpha kinase 2): ISO from ClinVar PMID:25741868
- Epg5 (ectopic P-granules 5 autophagy tethering factor): ISO from ClinVar PMID:25741868
- Eya1 (EYA transcriptional coactivator and phosphatase 1): ISO from ClinVar PMID:10464653
- F8 (coagulation factor VIII): ISO from ClinVar PMID:21883705
- Fgfr2 (fibroblast growth factor receptor 2): ISO from ClinVar PMID:10067911
- Foxp1 (forkhead box P1): ISO from ClinVar PMID:25741868
- Gabrb2 (gamma-aminobutyric acid type A receptor subunit beta 2): ISO from ClinVar PMID:25741868
- Gabrg2 (gamma-aminobutyric acid type A receptor subunit gamma 2): ISO from ClinVar PMID:23708187
- Gldc (glycine decarboxylase): ISO from ClinVar PMID:10873393
- Gnas (GNAS complex locus): ISO from ClinVar PMID:25741868
- Gria3 (glutamate ionotropic receptor AMPA type subunit 3): ISO from ClinVar PMID:25741868
- Hectd1 (HECT domain E3 ubiquitin protein ligase 1): ISO from ClinVar PMID:25741868
- Hexb (hexosaminidase subunit beta): ISO from ClinVar PMID:25741868
- Hnf1a (HNF1 homeobox A): ISO from ClinVar PMID:11272211
- Iqsec2 (IQ motif and Sec7 domain ArfGEF 2): ISO from ClinVar PMID:25741868
- Kcna1 (potassium voltage-gated channel subfamily A member 1): ISO from ClinVar PMID:25741868
- Kcna3 (potassium voltage-gated channel subfamily A member 3): ISO from ClinVar PMID:25741868
- Kcnd3 (potassium voltage-gated channel subfamily D member 3): ISO from ClinVar PMID:22457051
- Kcnh1 (potassium voltage-gated channel subfamily H member 1): ISO from ClinVar PMID:23020937
- Kcnq2 (potassium voltage-gated channel subfamily Q member 2): ISO from ClinVar PMID:23934111
- Kcnt1 (potassium sodium-activated channel subfamily T member 1): ISO from CTD PMID:23086397
- Kdm4b (lysine demethylase 4B): ISO from ClinVar PMID:33232677
- Kdm5c (lysine demethylase 5C): ISO from ClinVar PMID:25741868
- Kdm6b (lysine demethylase 6B): ISO from ClinVar PMID:25741868
- Kiaa0586 (KIAA0586 homolog): ISO from ClinVar PMID:25741868
- Kif1a (kinesin family member 1A): ISO from ClinVar PMID:25265257
- Kif7 (kinesin family member 7): ISO from ClinVar PMID:25741868
- L1cam (L1 cell adhesion molecule): ISO from ClinVar PMID:10797421
- Mc4r (melanocortin 4 receptor): ISO from ClinVar PMID:10199800
- Mecp2 (methyl CpG binding protein 2): ISO from ClinVar PMID:11055898
- Med12 (mediator complex subunit 12): ISO from ClinVar PMID:25741868
- Mef2c (myocyte enhancer factor 2C): ISO from ClinVar PMID:25741868
- Mmp9 (matrix metallopeptidase 9): IEP PMID:20303372
- Mycn (MYCN proto-oncogene, bHLH transcription factor): ISO from ClinVar PMID:25741868
- Naa15 (N(alpha)-acetyltransferase 15, NatA auxiliary subunit): ISO from ClinVar PMID:25741868
- Nf1 (neurofibromin 1): ISO from ClinVar PMID:10336779
- Nprl3 (NPR3-like, GATOR1 complex subunit): ISO from ClinVar PMID:25741868
- Nras (NRAS proto-oncogene, GTPase): ISO from ClinVar PMID:25741868
- Nus1 (NUS1 dehydrodolichyl diphosphate synthase subunit): ISO from ClinVar PMID:25741868
- Opa1 (OPA1, mitochondrial dynamin like GTPase): ISO from ClinVar PMID:17722006
- Osbpl7 (oxysterol binding protein-like 7): ISO from ClinVar PMID:25741868
- Pafah1b1 (platelet-activating factor acetylhydrolase 1b, regulatory subunit 1): ISO from ClinVar PMID:25741868
- Palb2 (partner and localizer of BRCA2): ISO from ClinVar PMID:17200668
- Pex6 (peroxisomal biogenesis factor 6): ISO from ClinVar PMID:15542397
- Pgap2 (post-GPI attachment to proteins 2): ISO from ClinVar PMID:25741868
- Pigt (phosphatidylinositol glycan anchor biosynthesis, class T): ISO from ClinVar PMID:24906948
- Pik3r2 (phosphoinositide-3-kinase regulatory subunit 2): ISO from ClinVar PMID:25741868
- Pkd1 (polycystin 1, transient receptor potential channel interacting): ISO from ClinVar PMID:17574468
- Polg (DNA polymerase gamma, catalytic subunit): ISO from ClinVar PMID:11431686
- Pprc1 (PPARG related coactivator 1): ISO from ClinVar PMID:25741868
- Pten (phosphatase and tensin homolog): ISO from ClinVar PMID:10555148
- Pura (purine rich element binding protein A): ISO from ClinVar PMID:25741868
- Rlim (ring finger protein, LIM domain interacting): ISO from ClinVar PMID:25741868
- Rogdi (rogdi atypical leucine zipper): ISO from ClinVar PMID:22424600
- Sacs (sacsin molecular chaperone): ISO from ClinVar PMID:18465152
- Scn2a (sodium voltage-gated channel alpha subunit 2): ISO from ClinVar PMID:23708187
- Scn8a (sodium voltage-gated channel alpha subunit 8): ISO from ClinVar PMID:18414213
- Serpina1 (serpin family A member 1): ISO from ClinVar PMID:10194472
- Setd5 (SET domain containing 5): ISO from ClinVar PMID:25741868
- Sf1 (splicing factor 1): ISO from ClinVar PMID:25741868
- Slc20a2 (solute carrier family 20 member 2): ISO from ClinVar PMID:25741868
- Slc2a1 (solute carrier family 2 member 1): ISO from ClinVar PMID:15622525
- Slc35a2 (solute carrier family 35 member A2): ISO from ClinVar PMID:25741868
- Slc6a1 (solute carrier family 6 member 1): ISO from ClinVar PMID:25741868
- Slc6a8 (solute carrier family 6 member 8): ISO from ClinVar PMID:15154114
- Snap25 (synaptosome associated protein 25): ISO from ClinVar PMID:25741868
- Snw1 (SNW domain containing 1): ISO from ClinVar PMID:25741868
- Sos1 (SOS Ras/Rac guanine nucleotide exchange factor 1): ISO from ClinVar PMID:17143282
- Sox5 (SRY-box transcription factor 5): ISO from ClinVar PMID:25741868
- Stx1a (syntaxin 1A): ISO from ClinVar PMID:25741868
- Stxbp1 (syntaxin binding protein 1): ISO from ClinVar PMID:23858467
- Szt2 (SZT2 subunit of KICSTOR complex): ISO from ClinVar PMID:23932106
- Taf1 (TATA-box binding protein associated factor 1): ISO from ClinVar PMID:25741868
- Tbcd (tubulin folding cofactor D): ISO from ClinVar PMID:25741868
- Ticam1 (TIR domain containing adaptor molecule 1): ISO from ClinVar PMID:25741868
- Tlk2 (tousled-like kinase 2): ISO from ClinVar PMID:25741868
- Tp53 (tumor protein p53): ISO from ClinVar PMID:11429705
- Tsc1 (TSC complex subunit 1): ISO from ClinVar PMID:25741868
- Tsc2 (TSC complex subunit 2): ISO from ClinVar PMID:21520333
- Ttn (titin): ISO from ClinVar PMID:25741868
- Tuba1a (tubulin, alpha 1A): ISO from ClinVar PMID:20466733
- Tubb2b (tubulin, beta 2B class IIb): ISO from ClinVar PMID:25741868
- Tubb3 (tubulin, beta 3 class III): ISO from ClinVar PMID:25741868
- Tubb5 (tubulin, beta 5 class I): ISO from ClinVar PMID:25741868
- Ugp2 (UDP-glucose pyrophosphorylase 2): ISO from ClinVar PMID:25741868
- Vps13b (vacuolar protein sorting 13 homolog B): ISO from ClinVar PMID:15141358
- Vwf (von Willebrand factor): ISO from ClinVar PMID:12649144
- Wdr62 (WD repeat domain 62): ISO from ClinVar PMID:25741868
- Zmynd8 (zinc finger, MYND-type containing 8): ISO from ClinVar PMID:25741868

Genes annotated directly: ISO from ClinVar (5):
Rad54l2, Atrx, Aff2, Pcdh19, Nid1

Further genes annotated to more specific terms (114):
- Abcb1a (ATP binding cassette subfamily B member 1A)
- Abcb1b (ATP-binding cassette, sub-family B member 1B)
- Actb (actin, beta)
- Add1 (adducin 1)
- Adk (adenosine kinase)
- Agt (angiotensinogen)
- Ak2 (adenylate kinase 2)
- Ano4 (anoctamin 4)
- App (amyloid beta precursor protein)
- Aqp4 (aquaporin 4)
- Arhgap33 (Rho GTPase activating protein 33)
- Ash1l (ASH1 like histone lysine methyltransferase)
- Avp (arginine vasopressin)
- Azgp1 (alpha-2-glycoprotein 1, zinc-binding)
- Bdkrb1 (bradykinin receptor B1)
- Bdkrb2 (bradykinin receptor B2)
- Cabp1 (calcium binding protein 1)
- Cacna1e (calcium voltage-gated channel subunit alpha1 E)
- Caprin1 (cell cycle associated protein 1)
- Casp2 (caspase 2)
- Cdc42 (cell division cycle 42)
- Chd2 (chromodomain helicase DNA binding protein 2)
- Chrna2 (cholinergic receptor nicotinic alpha 2 subunit)
- Chrnb2 (cholinergic receptor nicotinic beta 2 subunit)
- Clcn2 (chloride voltage-gated channel 2)
- Clcnkb (chloride voltage-gated channel Kb)
- Cpa6 (carboxypeptidase A6)
- Crh (corticotropin releasing hormone)
- Crhbp (corticotropin releasing hormone binding protein)
- Cxcr4 (C-X-C motif chemokine receptor 4)
- Cyfip1 (cytoplasmic FMR1 interacting protein 1)
- Dbn1 (drebrin 1)
- Dlg4 (discs large MAGUK scaffold protein 4)
- Dtnbp1 (dystrobrevin binding protein 1)
- Fos (Fos proto-oncogene, AP-1 transcription factor subunit)
- Foxo3 (forkhead box O3)
- Fyn (FYN proto-oncogene, Src family tyrosine kinase)
- Gabra1 (gamma-aminobutyric acid type A receptor subunit alpha 1)
- Gal (galanin and GMAP prepropeptide)
- Gdnf (glial cell derived neurotrophic factor)
- Glud1 (glutamate dehydrogenase 1)
- Glul (glutamate-ammonia ligase)
- Grik5 (glutamate ionotropic receptor kainate type subunit 5)
- Grin2a (glutamate ionotropic receptor NMDA type subunit 2A)
- Grin2b (glutamate ionotropic receptor NMDA type subunit 2B)
- Grm1 (glutamate metabotropic receptor 1)
- Grm2 (glutamate metabotropic receptor 2)
- Grm3 (glutamate metabotropic receptor 3)
- Grm4 (glutamate metabotropic receptor 4)
- Grm5 (glutamate metabotropic receptor 5)
- Hcn1 (hyperpolarization-activated cyclic nucleotide-gated potassium channel 1)
- Hdac2 (histone deacetylase 2)
- Homer1 (homer scaffold protein 1)
- Homer2 (homer scaffold protein 2)
- Itsn2 (intersectin 2)
- Kcnab1 (potassium voltage-gated channel subfamily A regulatory beta subunit 1)
- Kcnc4 (potassium voltage-gated channel subfamily C member 4)
- Kcnn4 (potassium calcium-activated channel subfamily N member 4)
- Kcnq3 (potassium voltage-gated channel subfamily Q member 3)
- Kctd13 (potassium channel tetramerization domain containing 13)
- Kdr (kinase insert domain receptor)
- Lgi1 (leucine-rich, glioma inactivated 1)
- Map2 (microtubule-associated protein 2)
- Mapt (microtubule-associated protein tau)
- Mbp (myelin basic protein)
- Med27 (mediator complex subunit 27)
- Mical1 (microtubule associated monooxygenase, calponin and LIM domain containing 1)
- mt-Co3 (cytochrome c oxidase III, mitochondrial)
- mt-Nd1 (NADH dehydrogenase 1, mitochondrial)
- Mtor (mechanistic target of rapamycin kinase)
- Napa (NSF attachment protein alpha)
- Nexmif (neurite extension and migration factor)
- Nmnat1 (nicotinamide nucleotide adenylyltransferase 1)
- Nos1 (nitric oxide synthase 1)
- Npr2 (natriuretic peptide receptor 2)
- Nprl2 (NPR2-like, GATOR1 complex subunit)
- Npy (neuropeptide Y)
- Npy1r (neuropeptide Y receptor Y1)
- Npy2r (neuropeptide Y receptor Y2)
- Nsdhl (NAD(P) dependent 3-beta-hydroxysteroid dehydrogenase NSDHL)
- Nsf (N-ethylmaleimide sensitive factor, vesicle fusing ATPase)
- Ntrk2 (neurotrophic receptor tyrosine kinase 2)
- Oplah (5-oxoprolinase (ATP-hydrolysing))
- P2rx4 (purinergic receptor P2X 4)
- P2rx7 (purinergic receptor P2X 7)
- Pdyn (prodynorphin)
- Pgf (placental growth factor)
- Prickle1 (prickle planar cell polarity protein 1)
- Prima1 (proline rich membrane anchor 1)
- Ptprz1 (protein tyrosine phosphatase, receptor type Z1)
- Rasgrf1 (RAS protein-specific guanine nucleotide-releasing factor 1)
- Reln (reelin)
- Rgma (repulsive guidance molecule BMP co-receptor a)
- Scn1a (sodium voltage-gated channel alpha subunit 1)
- Scn3a (sodium voltage-gated channel alpha subunit 3)
- Shh (sonic hedgehog signaling molecule)
- Slc12a2 (solute carrier family 12 member 2)
- Slc12a5 (solute carrier family 12 member 5)
- Slc1a1 (solute carrier family 1 member 1)
- Slc32a1 (solute carrier family 32 member 1)
- Slc4a10 (solute carrier family 4 member 10)
- Slit2 (slit guidance ligand 2)
- Smarca2 (SWI/SNF related BAF chromatin remodeling complex subunit ATPase 2)
- Spag1 (sperm associated antigen 1)
- Sptan1 (spectrin, alpha, non-erythrocytic 1)
- Srpx2 (sushi-repeat-containing protein, X-linked 2)
- Tbc1d24 (TBC1 domain family, member 24)
- Tek (TEK receptor tyrosine kinase)
- Trpv1 (transient receptor potential cation channel, subfamily V, member 1)
- Vdac2 (voltage-dependent anion channel 2)
- Vdr (vitamin D receptor)
- Vegfa (vascular endothelial growth factor A)
- Ywhaq (tyrosine 3-monooxygenase/tryptophan 5-monooxygenase activation protein, theta)
- Ywhaz (tyrosine 3-monooxygenase/tryptophan 5-monooxygenase activation protein, zeta)
